Organism: Homo sapiens
Source: MSigDB 2026.2.Hs, GO biological process

Members (6):
- LIFR (LIF receptor subunit alpha)
- IL6ST (interleukin 6 cytokine family signal transducer)
- LIF (LIF interleukin 6 family cytokine)
- STAT3 (signal transducer and activator of transcription 3)
- JAK1 (Janus kinase 1)
- JAK2 (Janus kinase 2)

Gene set: GOBP_LEUKEMIA_INHIBITORY_FACTOR_SIGNALING_PATHWAY
leukemia inhibitory factor signaling pathway
Exact source: GO:0048861
